Organism: Homo sapiens
Source: ChEA3 tissue library, fibroblast
Content: genes co-expressed with the factor in samples of this tissue

Co-expressed genes (300):
PPP1CC, AZIN1, HOMER1, BCAT1, SET, EPB41L4B, FAM169A, CCNG1, UBLCP1, CD24, TERF1, DCP2, SINHCAF, SUB1, RIMKLB, SNRPE, AGPAT5, TCEA1, TFAM, CXADR, LRBA, SLC30A9, SMARCA5, TUNAR, AGTPBP1,
USP44, SRSF1, BEND4, ZNF146, PTGES3, MATR3, NUDT21, SNRPN, TET1, NFE2L3, VASH2, USP9X, PNRC2, NAP1L2, G3BP1, SLC38A1, VBP1, SORL1, LIN28A, ZNF644, UGP2, RMND5A, ATF7IP, GPBP1, MYCN,
PDZD4, RIMS4, CALM2, PPM1B, SSB, PANK3, ARL5B, MAP7, PLS1, N4BP3, IGF2BP1, CNBP, HNRNPC, RBM27, FBXO28, STRBP, PRKCI, HDAC2, UBE2D3, DCUN1D5, KLHL23, NAE1, TRIM71, SALL2, PFN2,
MRPS30, NPM1, SEPHS1, PIM2, POLR3G, G3BP2, SP4, P2RY1, GRID2, CAMKV, TXLNG, JARID2, DCPH1, KIF1A, CCDC88C, CEBPZ, DNAAF2, CBLC, PHC1, RP5-862P8.2, PALD1, GLDC, GRK3, FNBP1L, TMEM125,
DESI2, MYEF2, PRKCQ, HOOK1, XPO1, ZMYM2, ZFAND6, INTS8, TC2N, F11R, SRPK1, RPL39L, ZSCAN10, IQGAP2, CALB1, CRIPTO, SLC16A1, TUBB2B, MBTD1, VWDE, GULP1, MSANTD3-TMEFF1, DNMT3B, AP1M2, CCDC90B,
PSIP1, SALL4, CDS1, NELL2, PCDHAC1, CNMD, SCG3, ZNF678, CRIP3, KCNG3, MAL2, GCNT2, GLO1, AIF1L, KDF1, CECR2, KCNQ2, PAIP1, U2SURP, HAUS6, KDM5B, MDN1, KIF21B, CBX2, KBTBD8,
DENND1C, RP11-255H23.2, LIN28B, L1TD1, TAFA4, SYT1, N4BP2, RESF1, SMN2, CACNA1B, ETAA1, BNIP3P9, CCNJ, GABRB3, HSPD1, ESRP1, WNK2, AK6, CTNNB1, UNC13A, LHFPL4, JPH3, ADGRV1, PPA2, PPM1E,
FHIP1A, ATP8A1, ZFP42, TMEM151B, ABHD12B, STK26, LRRC40, VRTN, PPA1, TMEM167A, COBL, ZNF92, AASS, HMGN1, HNRNPH1, AP3S1, UBE3A, SYT6, NAP1L1, ZNF121, FGF19, AP1S2, GGCT, SEMA6A, LARP7,
TAF4B, CAND1, KDR, CEP57, HTR2C, NUP155, UTP18, ZNF525, RCOR2, TTC9, CAPRIN1, PSMD14, IGSF9B, YBX2, TRIM24, JMJD1C, MTRNR2L12, KCNK5, RPRD1A, ARFGEF3, NMRK2, TEX15, RBM12B, PELI1, CRMP1,
API5, C13orf42, ZNF711, KDM1A, AFDN, GPRIN2, ZNF398, SEPTIN3, SRP9, LSM5, LAPTM4B, ADAM22, LCK, RBM47, SH3BGRL, APPL1, RP5-903E17.2, TENT5B, PROKR2, WNK3, ARFGEF1, METTL5, RBM12, PAWR, KLHL7,
KLHDC7A, GRPEL2, EPHA1, MARCHF7, BRWD1, LDHB, GRIP1, HACD3, NLK, ZNF204P, UGT3A2, TRIM37, PTPRZ1, PPFIA3, FAM131B, C2orf69, HSPE1, SPINT1, PROKR1, LYPLAL1, SPTBN2, GNG5, TCEAL8, CLDN6, EPCAM,
SF3B1, DCAF12L1, TJP3, REST, CELSR3, UBA2, MIER3, WSCD1, SC5D, JADE1, FGFR2, DHX15, CBX3, LRATD2, IGF2BP3, PPP1R16B, CHST4, PTPN6, GALNT7, PRSS45P, PHF21B, PRKDC, RAB1A, PCSK9, KDM6A

Transcription factor: ZNF770 (zinc finger protein 770)
